# ARID3B (AT-rich interaction domain 3B)

Organism: Homo sapiens
Source: ChEA3 tissue library, skin
Content: genes co-expressed with the factor in samples of this tissue

Co-expressed genes (300):
RIMS4, ADD2, SALL4, VRTN, LIN28B, LIN28A, USP44, TRIM71, CRIPTO, KIF1A, CECR2, CAMKV, SEPHS1, ZIC3, SYT6, SNRPN, BEND4, PHC1, UNC5D, GABRB3, VASH2, ZSCAN10, RCOR2, TUNAR, CNTNAP2,
PDZD4, CRYGEP, ZIC5, YBX2, GALNT17, DNMT3B, TAFA4, PROKR1, GRID2, CRIP3, FGFR4, ZIC2, ACVR2B, NMRK2, ZFP42, ZDHHC19, NR6A1, CBX2, TERF1, BNIP3P9, CENPVL1, RP11-141O19.1, KLHDC7A, PHC1P1, L1TD1,
IGF2BP1, N4BP3, SLC7A3, RP11-554D14.2, SALL2, OTX2, PODXL, FZD5, PRDM14, AASS, JARID2, SCN4A, C13orf42, OGDHL, CNMD, PDE9A, PHF21B, JPH3, CHST4, MSX2P1, SINHCAF, GAL3ST3, KLKB1, ZDHHC22, KIF5C,
NLN, CCDC92B, CBS, UNC13A, CALB1, PIPOX, ALPL, CLDN6, PROKR2, NKAIN1, RP5-1155K23.4, KIRREL2, KLHL23, MSH2, RP1-302G2.5, FAM131B, JPH4, LRFN2, LARP7, RAB17, CACNG5, EPHA1, APELA, ENTREP2, GDF3,
C16orf96, SLC2A3, SYT3, TET1, CD24, LRRN1, LL0XNC01-16G2.1, PABPC1L2B, LHFPL4, POLR3G, NLGN4X, PRM1, COL26A1, GLDC, STRBP, KCNG3, ANKRD24, C19orf84, NIPSNAP1, SMPDL3B, FAM169A, IGLON5, PROM1, TUBB2B, DPPA4,
SYT1, CHST8, IL17RD, RP11-240B13.2, PSIP1, DPEP3, TMEM132B, VWDE, IGF2BP3, PRSS44P, NNAT, GABRA5, MYCLP1, IGSF1, PIM2, RASL11B, ANOS1, ANKRD18CP, UGP2, PRSS50, UCMA, PRSS46P, PRKCG, IGSF21, MSANTD3-TMEFF1,
TMEM178B, SEMA6A, JADE1, TRIM24, GPC4, HTR7, ADCY2, MCRIP2P1, GH2, LAPTM4B, PALM3, RAB11FIP4, CD200, GRIK5, ADCYAP1R1, DGKK, ITLN2, LRRC3B, LY6L, MAGEL2, TEX15, NANOG, NUP210, ZNF589, CTD-2561J22.2,
ABCB10P1, SLC16A1, SCAMP5, KCNK5, SCG3, CELSR3, SYT4, FRAS1, CYP2S1, EPHA8, MFSD6L, FAM163B, RPL39L, TACR3, CACNA1I, B3GNT7, PDYN, JAKMIP2, FAM220CP, ADCY5, SYT2, PTPN5, RBPMS2, WNK3, ATP1A3,
RND2, FIMP1, TMEFF1, ENHO, RP11-420K14.3, ATP1A2, NUDT10, FGFBP3, CGN, TSPAN33, NAP1L3, ALPK3, ROR1, FREM2, KDM1A, HRH3, RAB3C, GRPR, LCK, TNNI3, PLA2G3, HTR1A, TCEAL5, CRYGB, CACNA2D2,
RP11-168P6.2, RNF2P1, AC124312.1, GHRHR, RP11-284L19.1, CRMP1, CALCR, KIF26A, NFE2L3, PLPPR3, SNAI3, RAB15, CRABP1, HTR2C, RP11-255A11.4, ATCAY, KCNQ2, RP11-114H24.2, LARGE2, USP28, LA16C-349E11.1, PIF1, GET1P1, KDR, ANKRD34B,
SOX2, RAC3, NASP, RP5-862P8.2, OR3A2, LPCAT1, TDRP, STK26, RP11-392E22.3, MSH6, CENPV, GPR19, KIF21B, ERVMER34-1, IGFBP2, ZNF732, NLGN3, PCYT1B, KNOP1, EIF4E1B, KCNH2, TBX22, PVALB, B3GALT5, LRRC37A12P,
ZNF423, BUB1B, SLC29A2, MYCN, PRSS45P, HCN4, FXYD7, DPYSL3, SULT4A1, ADGRL1, LINGO1, PCDHA11, PLEKHG4B, CHST13, SYNDIG1L, FZD7, ORC1, ADCY8, FNBP1L, HIP1, HIC2, SHD, GPC2, ARHGAP19, UGT3A2
